# potassium ion import across plasma membrane

Organism: Homo sapiens
Source: Gene Ontology annotations
Aspect: biological process
Evidence codes: IBA biological aspect of ancestor; IDA direct assay; IEA electronic annotation; IMP mutant phenotype; ISS sequence or structural similarity; NAS non-traceable author statement

The directed movement of potassium ions from outside of a cell, across the plasma membrane and into the cytosol.

Genes annotated directly (24):
- KCNJ1 (potassium inwardly rectifying channel subfamily J member 1): involved in, IEA; ISS; IBA
- SLC12A2 (solute carrier family 12 member 2): involved in, ISS (occurs in astrocyte of the cerebral cortex; occurs in cerebral cortex; part of cellular response to potassium ion)
- HCN2 (hyperpolarization activated cyclic nucleotide gated potassium and sodium channel 2): involved in, IDA PMID:10228147
- HCN4 (hyperpolarization activated cyclic nucleotide gated potassium channel 4): involved in, IDA PMID:10228147; NAS PMID:20829353
- ATP1B3 (ATPase Na+/K+ transporting subunit beta 3): involved in, IDA PMID:19542013; IBA
- ATP1B2 (ATPase Na+/K+ transporting subunit beta 2): involved in, IDA PMID:19542013; IBA
- SLC12A6 (solute carrier family 12 member 6): involved in, IDA PMID:12657561
- HCN3 (hyperpolarization activated cyclic nucleotide gated potassium channel 3): involved in, NAS PMID:16043489
- ATP1A1 (ATPase Na+/K+ transporting subunit alpha 1): involved in, IDA PMID:10636900; IDA PMID:19542013; ISS (occurs in kidney outer medulla cell; occurs in renal medulla); ISS; 2 more
- SLC12A7 (solute carrier family 12 member 7): involved in, ISS; IEA
- FXYD2 (FXYD domain containing ion transport regulator 2): involved in, ISS (occurs in kidney outer medulla cell; occurs in renal medulla)
- KCNJ2 (potassium inwardly rectifying channel subfamily J member 2): involved in, IDA PMID:11371347; IBA
- HCN1 (hyperpolarization activated cyclic nucleotide gated potassium channel 1): involved in, NAS PMID:16043489
- KCNJ11 (potassium inwardly rectifying channel subfamily J member 11): involved in, IDA PMID:19805355; ISS; IBA; IEA
- ATP1A2 (ATPase Na+/K+ transporting subunit alpha 2): involved in, IDA PMID:10636900; IMP PMID:23954377; IBA
- KCNK9 (potassium two pore domain channel subfamily K member 9): acts upstream of or within, IDA PMID:11042359 | involved in, IBA
- KCNJ3 (potassium inwardly rectifying channel subfamily J member 3): involved in, IDA PMID:20560207; IBA
- KCNJ8 (potassium inwardly rectifying channel subfamily J member 8): involved in, IDA PMID:20558321; IBA; IEA
- KCNQ1 (potassium voltage-gated channel subfamily Q member 1): involved in, IEA
- KCNE2 (potassium voltage-gated channel subfamily E regulatory subunit 2): involved in, IMP PMID:10219239
- ATP1A3 (ATPase Na+/K+ transporting subunit alpha 3): involved in, IDA PMID:10636900; IBA; IEA
- ATP1B1 (ATPase Na+/K+ transporting subunit beta 1): involved in, ISS (occurs in kidney outer medulla cell; occurs in renal medulla); IBA; IEA; ISS
- KCNH2 (potassium voltage-gated channel subfamily H member 2): involved in, IDA PMID:7604285
- KCNJ5 (potassium inwardly rectifying channel subfamily J member 5): involved in, IDA PMID:12297500; IDA PMID:20560207; IBA

Genes annotated directly: involved in, IBA (14):
ATP12A, ATP1A4, ATP4A, ATP4B, KCNJ10, KCNJ12, KCNJ13, KCNJ14, KCNJ15, KCNJ16, KCNJ18, KCNJ4, KCNJ6, KCNJ9

Genes annotated directly: involved in, ISS (9):
ABCC9, SLC12A4, FXYD4, FXYD6, FXYD3, FXYD5, FXYD1, ABCC8, FXYD7

Complexes and other annotated entities (10):
- HCN1 channel complex: involved in, NAS PMID:16043489
- HCN3 channel complex: involved in, NAS PMID:16043489
- HCN4 channel complex: involved in, NAS PMID:20829353
- Inward rectifying potassium channel complex, Kir6.2-SUR1: involved in, ISS
- Sodium:potassium-exchanging ATPase complex, FXYD1 variant: involved in, ISS
- Sodium:potassium-exchanging ATPase complex, FXYD3 variant: involved in, ISS
- Sodium:potassium-exchanging ATPase complex, FXYD4 variant: involved in, ISS
- Sodium:potassium-exchanging ATPase complex, FXYD5 variant: involved in, ISS
- Sodium:potassium-exchanging ATPase complex, FXYD6 variant: involved in, ISS
- Sodium:potassium-exchanging ATPase complex, FXYD7 variant: involved in, ISS

Identifier: GO:1990573
Parent terms: is a potassium ion transmembrane transport; is a inorganic cation import across plasma membrane
